Organism: Homo sapiens
Source: ChEA3 tissue library, endocrine glands
Content: genes co-expressed with the factor in samples of this tissue

Co-expressed genes (300):
UBR3, VPS13C, DMXL1, RANBP2, AKAP11, BIRC6, GOLGB1, HECTD1, WDFY3, ALPK1, PCM1, WDR7, MON2, BLTP1, CEP350, CHD6, DDHD1, USP34, CPLANE1, MPDZ, RALGAPA1, DENND4C, BAZ2B, DICER1, MYCBP2,
TNKS, VPS13A, HERC1, ERVW-1, UTRN, FER, SHPRH, MTR, BPTF, ZNF772, PIKFYVE, NBAS, ALMS1, AC003989.4, ERCC6, MDN1, MRTFB, KMT2C, CNOT1, HERC2, UBE2CP1, YBX1P3, SETX, B4GALNT2, HIPK1,
LRBA, NCOR1, CCDC7, VWA8, SCAF11, PRR14L, TIGD1, EPS15, NONOP2, RELCH, USP9X, OTUD4P1, ERC1, VPS13D, TASOR, WAPL, ZNF471, AC006994.1, MACF1, VPS13B, TCF12, SETD5, ARID1B, RAB11FIP1P1, PPP6R3,
ATE1, LCLAT1, PBRM1, CEP192, MKRN5P, FBXO21, PCNX1, PBX1, ROCK2, RP11-289A15.1, CLDN20, CHD9, ZNF621, PPP1R9A, KIAA0825, PHF3, CFLAR, LPGAT1, TBC1D5, KDM4C, RP11-17E4.1, PTPRG, FAM13B, FNDC3A, RP11-749H20.3,
USP22, BBS9, DST, PHB1P6, EVI5, N4BP2L2, RABGAP1L, ATP1B1P1, TRRAP, RP11-317B17.4, FBXO15, PPP1R8P1, HUWE1, AC003989.3, ELF2, HIPK3, DOP1A, DYNC1H1, KAT6B, RIF1, CEP295, GTF2I, FAT4, ZNF407, FARP1,
ZNF678, TMED8, CLASP2, EIF4B, HLA-DPB2, RBM12B, RALGAPA2, RP11-98J23.1, ITPR2, ADGB, PATJ, ZNF507, CFAP69, ARHGEF12, LRP6, RREB1, AC124312.1, HTR1DP1, SCAF8, NBEAL1, PIK3CA, ATRN, EXOC4, RP11-124L9.2, FCRL5,
NSD1, SPG11, HECTD4, GGNBP1, N4BP2, VPS8, SFT2D2, ZNF782, PIK3R4, RP1-76C18.1, ZBTB20, TAS2R13, ADAM32, INVS, LARP4B, MCM9, ZNF37A, AKAP13, CCDC169, PCDHGB9P, NOPCHAP1, MED13L, CLASP1, KLHL9, REV1,
RP11-162G10.1, RP4-620E11.4, ZNF510, CREBBP, RP13-36G14.3, TOGARAM1, MAPK14, TTC3, ZNF236, ZNF148, UNC13B, CSRNP3, SLC2A3P2, SESN3, SPTBN1, DDX17, TCF20, SPTLC3, PTPRS, DDX10P1, ARHGAP21, KIAA1671, ANKRD30BL, ATR, INO80D,
AFDN, ANKAR, AC008072.1, FOCAD, UGGT2, UBN2, CDK13, UBE3A, RP11-311B14.1, SF3B1, RP11-848G14.5, TACC1, CAND1, SNRPGP18, NHLRC2, PRKD3, CAPS2, NFIA, BCLAF1, COL4A5, TNRC6B, RP1-179N16.3, TMEM245, APOL4, ZNF480,
FBXO25, AC019070.1, RUFY3, CAPN7, IQGAP1, LNPEP, MCFD2, SYNE2, SEL1L, TRIM2, AP002962.1, KIF1B, HNRNPLL, ESYT2, DYNAP, ZZZ3, RP11-274B21.1, ZNF518B, ZNF792, BNIP3P42, TASOR2, ZZEF1, SPTLC2, AC007790.4, UNC5C,
UBR2, AHNAK, SPTAN1, COX5BP3, BMP2KL, MYO9A, TP53BP1, CTNNB1, CDCA4P1, TIMM9P2, HTT, PIK3C3, AKR1B15, MAP3K1, CLEC16A, FCF1P5, ZYG11B, SMARCAD1, DMXL2, KDM5A, TRAPPC10, DNAJC13, ZFYVE9, LRRC37A4P, TRAPPC3L,
ATG2B, PNPT1P1, SLC35F5, SETD2, RP5-1041C10.3, SMG1P3, CHMP1B2P, RP11-342L8.2, RP5-979D14.1, IGF1R, ARFGEF2, TRIP12, VEZT, BDP1, FHIP2A, MAP3K2, SLC2A3P4, ZNF516, SECISBP2L, SMAD2, PRELID1P3, ATXN1, MTMR3, RBM33, TAS2R30

Transcription factor: NCOA2 (nuclear receptor coactivator 2)
